Organism: Homo sapiens
Source: ChEA3, ReMap ChIP-seq library
Content: genes near the strongest ChIP-seq peaks of the factor, merged over experiments

Putative targets (1446):
HOXA5, HOXA4, HOXA6, HOXA-AS3, HOXA3, HOXA7, HOXA10-AS, MIR196B, ZNF608, HOXA9, HOXA-AS2, HOXA10, GPRC5A, HOXA2, NR2F1, NR2F1-AS1, HES1, MIR10A, HOXA11-AS, HOXB4, HOXA11, RN7SL215P, HOXB-AS2, SIX1, MIR615,
HOXC5, LNPEP, RNU6-128P, SAMD11, HOXA1, SALRNA1, GNG12-AS1, HOTAIRM1, GNG12, HOXB-AS3, PBX3, APOLD1, LRIG3, HOXB5, CDKN1B, TFAP2A, BMF-AS1, RN7SL443P, GUCY1A1, TRIO, ZNF503, ZNF503-AS2, LINC02111, HOXB2, TFAP2A-AS1,
RNU6-745P, CDCA7L, HOXB-AS1, JUN, LINC02205, MIR2277, JUN-DT, SEMA3C, RN7SL2, FOXC1, BMF, UNC5C, CXADR, FOXCUT, RNU6-894P, USP28, NOC2L, RNU5A-8P, BHLHE40-AS1, ZNF227, RN7SL3, BHLHE40, NEMF, RN7SL163P, MIR5689HG,
KLHL17, LINC00518, TCF12, KLLN, PTEN, CITED2, KCTD3, ID3, KLF6, HTR3B, RNU4-1, RNU4-2, RNU6-673P, HOXC4, LINC02217, RUNX1T1, RNU6-607P, PIM1, ARID2, ANO8, GTPBP3, FAT1, GFRA3, HOXD11, QSER1,
EFNA5, ARID5B, TCF21, IGF2BP3, HOTTIP, LINC01331, RN7SL706P, XPO7, RNF43, DUSP5, ZFX, SOBP, HOXD10, NCAM1, RBM48, PEX1, MIR613, ZFX-AS1, MIR3666, MIR614, PM20D2, ATAD2B, MIR1911, UBXN2A, LINC01762,
PARP16, RNU5B-1, EXOC2, RNU5A-1, RNU5F-1, KAT6B, RNU5D-1, ATXN1, YAP1, RN7SL518P, C8orf34, LINC01333, RN7SKP133, TNRC18, HOXA13, TARID, MIR1469, HOXD12, C8orf34-AS1, MIR548AJ2, ANKRD40, LUC7L3, CEP350, MIR5689, HOXB3,
FNIP2, HOXB6, GSG1, RNU6-702P, GATA6-AS1, GATA6, RNU6-299P, BTBD3, NRP1, PLEKHN1, UBP1, PRICKLE2-AS2, LINC02509, MIR1471, RNU6-219P, DOK2, RPL23, SNORA21, SNORA21B, SGPP2, RN7SL230P, MEOX1, MYLIP, MIR4639, LINC00994,
ST6GALNAC1, RNU6-227P, RNU6-1270P, NR2F2-AS1, DCAF8, SIRT4, RN7SL814P, SERTAD4-AS1, PDLIM1, HOXD9, NUAK1, CBX5, CRTC3-AS1, HNRNPA1, LZIC, RNU6-344P, NMNAT1, LINC01354, BLM, NR2F2, WNT16, SERTAD4, ATG5, MIR4642, BCL10,
BPNT1, AMN1, LINC02421, MEIS2, LINC01500, SPMAP1, CDON, HCCAT5, RNU6-875P, GATA3-AS1, GPR19, GATA3, HOXD13, ETS1, RNU7-187P, IARS2, JPX, HOXB1, HOXD8, SPINK5, KIF2C, RN7SL390P, HOXC8, ZNF703, BBOX1-AS1,
RNA5SP385, LYSMD3, RN7SKP269, NR1D2, EXT1, ADGRV1, MIR194-1, MIR215, SLIT2, SNORA24B, RNU6-539P, RDX, RPL15, NKIRAS1, ARF6, LINC02454, ATAD1, RNU4ATAC16P, TSPAN3, LINC01926, LASP1, CASC17, CABLES1, MIR4799, HOXD3,
DNAH14, RHOBTB1, RNU6-301P, PDGFC, SAT1, HOXD-AS2, SRSF12, UBE2U, MIR629, SRGAP3-AS2, BBOX1, MIR548AA1, LINC00687, DUSP6, RNU6-1107P, KIF25-AS1, LINC01335, RNU7-110P, TLE3, RN7SL269P, KIF25, ZEB1-AS1, TTC6, RNA5SP165, C1orf21,
RN7SL392P, GADD45A, FOXA1, SLC25A36, SPRY1, RNU6-1088P, RNA5SP182, RNU6-1226P, RNU2-30P, EPRS1, ANKRD29, HHAT, SFMBT2, EVX2, RNU7-143P, ZEB1, MDS2, TSPAN12, CCDC175, CTNNBIP1, AGBL1, CALHM5, CALHM4, LYZL1, PERM1,
RNU6-619P, PAPSS2, DDX47, ZBTB20, ZBTB20-AS4, MIR10B, NAV2-AS2, MAST4-AS1, MIR181A1HG, TOR1AIP1, HOXC-AS1, HOXD4, ARID3B, COX7A1, CAPNS1, POLR2I, OVOL3, TBCB, HNRNPA2B1, EXO5, ARL14EP, RPS7, CD274, KBTBD4, MRPL44,
SCAF8, ZHX1-C8orf76, SYDE2, REXO4, NME1, LSM6, CEP290, WRNIP1, PEMT, XRN1, SNX17, FBXL9P, RNMT, RPL37, COQ4, NCSTN, VPS50, GRN, SNRPA1, MIMS1, NUDCD3, ADAT2, TATDN3, ZWILCH, GABARAPL1,
EIF2B4, CIPC, RO60, KCTD10, OPA1, SMAD5, KDM5C, ADD3, MAILR, SLC1A4, RBBP4, PCID2, STX18-AS1, CDCA2, HIPK1-AS1, WDR43, ZSCAN12, NOP16, RNU6-1211P, LINC01745, COX16, TSLIG3B, VEZT, SMAD6, NME1-NME2,
TRAM1, MBTPS2, BAZ1B, IFTAP, ZBTB40, DTNA, COG2, NCBP3, B4GALT7, ATP13A4, RGS5, B3GALNT2, GIN1, PHIP, TMEM79, YLPM1, BMS1, PPIP5K2, SUPT7L, NSL1, EPB41L2, FNIP1, TMEM208, EFCAB7, RNU4ATAC,
STX16, TOP3B, HUS1, DPP9, KDM1A, EXD3, CYP4X1, TARS2, CDCA7, TIMM9, NPRL3, MTF2, UBE2F, MIR1915HG, PDS5A, FRA10AC1, TMTC3, GALM, LINC00886, ACBD5, RRAGC, ZNF341-AS1, CAV1, VIRMA, SPRED1,
TBL1X, RPS26, CDC14B, RHOT2, HNRNPD, MRPS23, PRTG, C19orf48P, UBE2F-SCLY, SDE2, BOD1, ZNF165, ZNF554, PEX3, NOLC1, RBM28, EIF1AD, CHMP4B, PANK3, UBE3B, BRPF1, ARIH1, CLTC, BRWD1-AS2, INTS14,
SPHK2, SELENOK, TOB2, DPY19L4, BLOC1S5, PCBP2, HNRNPA0, ZCCHC4, INTS1, RPL5, RPL18, MMS22L, RNU5E-6P, SNORD118, NSUN2, ZC3H6, CSNK1A1, LACTB2-AS1, PDE6D, COPA, USP15, KIAA0586, CENPU, FAM3C, RNVU1-6,
RNF125, YJU2, ZNF217, SLBP, LINC01132, LRP6, NDUFA11, NOXA1, SMG7, DSTYK, MIR6125, CMSS1, NOP58, BLOC1S5-TXNDC5, SMG5, ERH, MTARC1, CCDC159, PRUNE2, RBL1, MT-TP, RNU11, MRPL1, GFM2, SRD5A1,
ZBTB35, ALX1, TCERG1, YARS1, PAFAH2, SLC24A1, RNU5E-4P, KDSR, NSA2, FEM1A, TSLIG1, KMT2A, LINC01767, STAT3, NCKAP5-IT1, ADAMTS1, PMAIP1, BANF1, EMX2, SMG7-AS1, FGD6, ISG15, MKX, TRUB2, WDR74,
RNU2-2, CDK12, UBB, SRP54-AS1, RNVU1-22, RNU5F-8P, STX16-NPEPL1, STX18, ARHGEF37, RNVU1-21, APP, JMY, FBXO33, EIF4A2, POLR3E, TCF3, MTR, SMARCD2, TTL, HIGD2A, POFUT3, RNU7-27P, NDUFS7, LINC02026, IL6ST,
THAP10, SLC4A1AP, COXFA4, MDH1, MT-TT, KDM3A, ZKSCAN2, MME, UBE2I, CSTB, ID2-AS1, NAV2-AS4, PNLIPRP1, HIPK1, SSBP2, FLOT2, TYRO3, ZNF302, INSM1, CBX3, GPBP1, TNC, USP5, CSNK1A1L, HMG20A,
DMGDH, GPA33, MOB4, CACYBP, SNRNP35, ARK2N, SLC39A9, MTUS1, PLS3-AS1, CDCA3, CALM1, ZSCAN16-AS1, RCOR1, CAPZA2, LINC01719, NEAT1, KMT2B, ZNF223, PKM, UTS2, MCM4, PRKDC, FOXJ3, TAS2R38, SMG8,
AP3S2, PRSS23, ZCCHC3, ISYNA1, KCTD9, SLC7A2, CUL4A, LINC01780, UQCRC2, COG4, HEXIM1, UCHL5, CCDC43, SNORD43, RPL3, ALDH3A2, PHF12, ZNF76, PEAK1, LINC00881, HOPX, RCOR3, DDX1, FAM174B, MIR1915,
MIR5188, ELFN1-AS1, HES4, HSPD1, CPN2, NKX2-2, ARHGEF12, RN7SL446P, AP4M1, SRP54, SF3A3, SF3B3, SOCS2-AS1, MDM2, RNU6-1039P, RNY3P12, PTPRG, RNA5SP221, PDE8A, TBC1D9, KRT13, TMEM202-AS1, WNT5A, CCT6B, PNRC1,
TASOR, TBPL1, USP9X, IL17F, KMT2D, VMAC, UBE2J1, MKX-AS1, BTG1, PKP2, COLEC12, SOCS2, ARHGEF1, RGMB-AS1, PLS3, RNU2-51P, CHD2, DRC8, MCM7, S100PBP, GLTPD2, PIK3CB, MALAT1, SWT1, TRMT1L,
ZHX1, DIAPH1, SNORA80E, ROR1-AS1, SCAF11, SNORD2, DUSP1, AGTPBP1, SPTSSA, RNU6-510P, ZBTB8A, RPL21, BAHCC1, USP30-AS1, LINC02340, MT-CYB, MT-TE, CTDSP1, GBE1, NR6A1, VAMP2, PER1, MIR6883, HES7, MT-ND6,
GPC5-AS1, CHST11, LIG3, GCLM, RNU6-1309P, SCGB2B2, RNU5E-1, RNU11-2P, HOXC-AS2, INAFM2, ANKRD28, HOXB8, HEY2, ZSWIM6, FRYL, SNORD18A, CACNA2D3, SPEN, ICE1, TMEM37, WWC2, ARHGAP28, RAB3D, ABHD8, EGLN3,
SCMH1, LINC01392, MIR5191, BAMBI, RNU6V, PNMA2, WWC2-AS2, PPBP, LINC01551, BRWD1-AS1, CRNDE, SCN9A, PIPOX, LINC01011, LINC01619, KIF18A, NQO2, ATE1OSP, CGA, NAA38, GLG1, ZBTB1, METTL15, DPYSL2, TMEM205,
SMAD5-AS1, HSDL2-AS1, SCARNA18B, PPP3CC, FAM89A, SNORD16, TLE4, LINC00705, SLC44A1, SMAD7, HSPA4, RNY4P18, MIR8063, ARHGAP5-AS1, ZSCAN2, BATF3, EVPL, GSK3A, METTL9, H4C2, SLC35A1, MSL2, KLHL41, SH3GL3, PAPPA-AS2,
SNORD102, EFR3A, KIAA1958, CCDC9, RAPGEF3, CHD3, SNORD88C, EMX2OS, RNU5E-10P, ATE1, RN7SKP212, HACD3, BMP3, LAMC1, UBC, H3C2, SNORD72, PLEKHF1, BHLHE22, BBIP1, RN7SKP208, MIR581, SNORA27, ID2, FYN,
AFDN, IQCJ-SCHIP1-AS1, CTSK, GDF6, ALOXE3, SNORD18B, SHOC2, GPR63, LINC02545, TMEM107, FOXO3, CLOCK, IGFBP5, AFDN-DT, ANGPT2, LAPTM4B, MIR3175, MIR181A1, MIR181B1, RNU6-307P, MIR554, SMAD1, SMOC1, IRF2BP2, MIR1248,
RAF1, SNORA81, DDA1, KCNK1, CDC27, FBXL4, NKX2-2-AS1, SNORA108, RNASE11, RNU6-664P, ZNF280D, FJX1, LINC02160, RNU7-111P, ZBTB25, PXN, HOXC9, LRIG1, GAS1, TEX46, ARHGAP5, EPHA5-AS1, RNA5SP400, IRX5, LINC01522,
LINC02508, KIAA0087, C20orf204, SLC11A2, SNORD18C, ROSSALIND, VMO1, ADAMTS13, GOLIM4, C1orf52, WNT5A-AS1, SNORA63, RAG2, LINC00708, MT-ND5, LINC01393, RNU1-75P, MT-TL2, RN7SKP245, MIR4491, LINC01213, TXNRD1, MT-TS2, MIR7976, CDH7,
BCAS4, TMEM277P, MT-TH, EPHA5, H2AC4, CREM, SNORA4, MIR320C2, ARMC7, FER1L5, RN7SL266P, GUCA1B, GUCA1A, NTN1, METTL16, KANSL3, SMAD9, SPMIP3, TEX56P, SNORD83A, C3orf52, NDUFV2, CHCHD3, RNU7-77P, SACK1E,
RNU6-189P, ARID5A, CTNNB1, LAMA3, IRF2BPL, C6orf132, UACA, COPS7B, MIR548Q, RNA5SP476, GLTP, TOR1AIP2, SNX12, PLEKHG3, LRMDA, PYGB, MIR4727, GAS1RR, CASD1, ZKSCAN8, DHRS13, RERE, GPR84, RNU6-92P, SNORD88A,
SNORD21, MIR4515, DPF1, MIR197, BTBD1, MT-ND4, FOXG1, PAUPAR, RALB, RBP1, PRELID2, TAF12-DT, FOXG1-AS1, EDARADD, MIR1183, USP25, ETV4, RNU4-28P, CWC25, TAF12, SNORD88B, PTPN3, MT-ND4L, ING3, NIPAL2,
RNF207, E2F2, HEPACAM2, MT-TR, S100A10, ANGPTL4, SNORD83B, TPM1-AS, MIR26B, FRAT2, RN7SL455P, RNU6-1048P, CARD6, RGMB, ANOS1, FOXO1, ZSCAN16, LINC01681, DLEU2, PSMB6, CLEC3B, LINC01605, MT-ND3, MT-TG, CD93,
RN7SKP37, RBM22, RNU6-548P, MIR4778, TMEM230, CCKAR, LINC01273, CD2AP, MIR548V, TMEM245, TCF7L2, SNORD111B, LINC01450, SCML2, RN7SL78P, RN7SL488P, ATP5MJ, RNU6-157P, MIR196A2, MIR106B, MIR6720, RNU6-460P, HECTD2, MIR4740, EGLN1,
C20orf96, CATSPERH, RBMS3-AS1, TDRD9, CPA1, VPS51, PAX6, MIR93, MIR4427, NPAS3, RNA5SP184, MT-CO3, MCM2, FOXB2, TPRA1, MIR25, RN7SKP116, CD79A, LINC01339, SNAPC5, EVI5, MIR610, PCNA, FOXF2, PGPEP1L,
MIR6843, VIM, OLFML2A, RIT1, CDS2, TUBA1B, LINC02029, RNU6-117P, RAB19, BTBD8, DLX4, PNLDC1, PFDN1, FBXL17, SARDH, RNA5SP372, PALS2, RNU6-765P, MIR3927, RNU6-1111P, GNB1, RAB31, RNU6-710P, HEXB, RNU6-491P,
RN7SKP187, LINC02288, MT-ATP6, RHBDL1, FAM180B, KANK4, MYL4, NRCAM, MIR625, BRWD1, SNX4, HOXC6, H4C1, SLC37A3, TBC1D19, POLD1, C17orf75, MT-ATP8, CAPS, TMED9, TES, MIR632, MT-TK, ZNF207, ITGB1-DT,
PF4, RN7SL190P, MIR4512, FGF9, USP13, RN7SL336P, RNA5SP392, PDGFB, STXBP6, ARL15, APOL6, LINC01682, MYH4, MINDY3, ENPP1, RNU6-1018P, RNU6-296P, ITPRID2, RNU6-336P, SLC66A2, LEKR1, UQCC6, ERRFI1, USP6NL, PHKA2,
SLC2A8, MT-CO2, TDG, CNNM1, TMEM129, CTNND1, TUFT1, MT-TD, MT-TS1, PDE7B, CXCL5, KCNB2, TACC3, MFSD1, SNORA66, PTPN12, TMEM78, RN7SKP108, LINC01523, HOXC11, SLCO4A1, ENC1, H3C1, DCAF6, YWHAZ,
RN7SL546P, MTURN, VIM-AS1, FOXD1-AS1, CEBPA, REEP5, RN7SL441P, DMP1, CLDN14, ZNF233, RN7SKP200, C6orf141, RHEBL1, RN7SKP30, RARRES1, TAGLN2, HOXC12, CEBPA-DT, NUP42, TMEM233, LINC01423, TRAF3IP3, SNCA, STX5, RNGTT,
CST6, KLHL14, FRAT1, LINC01883, MDM4, ACTR8, RPL22, RNA5SP248, RNF11, DYTN, ENSA, RNU7-12P, VCF2, RNU7-79P, LINC01655, MED1, RNU6-739P, MIR5009, PAX7, BTBD18, MAP1LC3C, ZRANB1, PCDH9-AS2, LINC01744, RN7SKP209,
RNU6-1313P, MPC2, PROC, ZNF513, RNU6-890P, MT-CO1, MT-TY, ERF, PRR13, MT-TC, HNRNPL, XCL1, MT-TN, TAB2-AS1, RNU2-45P, TM7SF3, METAP2, GDPD1, SNORD70, MT-TA, CAMTA1, NAPSA, KMT2E-AS1, KRABD1, SLC9A5,
RNU6ATAC39P, MT-TW, RNU6-87P, KDM5C-IT1, AMOT, KMT2E, LEMD3, HOTAIR, MAP10, ANGPTL7, PRICKLE1, PLPPR2, LINC01475, LINC02313, TLCD5, CAMTA1-DT, PSEN1, FOXD1, GLP1R, LINC02240, IL12B, RNU6-1067P, RN7SL362P, CRYGD, SNCA-AS1,
BTBD19, MALSU1, RNU6-628P, SNORD22, ASCC1, RNU6-1105P, CLU, MAK16, ARHGEF28, GACAT2, FECH, MT-ND2, H1-1, RNU7-85P, MIR21, RN7SL47P, COPS6, MT-TM, MT-TQ, RNU6-788P, LINC01004, NME2, MT-TI, ZFPL1, JARID2-AS1,
SNORA59A, CDCA5, WDFY1, PIK3C2B, ADD3-AS1, RNU6-501P, LINC01562, OLFML3, RNU6-1330P, NAP1L6P, SNORD30, MGAT4B, RNU6-1008P, KRT36, STUB1, SETSIP, PEDS1, GALR1, CMKLR2, MIR6510, PEDS1-UBE2V1, SLC13A4, PCBP2-OT1, MNX1-AS2, FAM217A,
ADCY10, GNB3, RNU6-1273P, NFE2, SUPT20H, TPM1, ANAPC16, PLGRKT, IBTK, NKX2-3, SPACA4, GLMP, SQSTM1, UMAD1, COPZ1, RN7SL592P, SPMIP4, FTSJ3, NVL, HEXIM2, ZFP64, HOXC-AS3, TBC1D22B, MT-ND1, LIN28B,
MT-TL1, NAV2-AS5, ZBTB32, RNU6-1097P, LINC02907, RNU6-468P, SNORD28, HUWE1, LINC02399, DHRS3, TSHR, DYNLT4, RNU6-403P, RNU6-888P, ZNF143, RN7SL183P, TMEM217, PGC, RNU6-927P, HOXC10, PRICKLE4, SCD5, EDIL3, RRP1, TNFAIP3,
CELF1, RNU6-371P, RNU7-123P, GTF3C2, HUS1B, SNORD27, RN7SL685P, RNU2-21P, RNU6-334P, PTPMT1, CLK3, CYB5R2, MTCL1, STXBP5L, KLRD1, LINC00303, LINC02541, NDUFS3, RELL1, RPAP1, SNORD26, MICU1, MIR624, STC2, SERPINB6,
HBZ, LINC02461, LINC00845, MIR619, SNORD25, GDNF, H2BC3, MYCBP, KANK3, MIR6730, RNU6ATAC18P, LINC01385, RNU6-185P, STRADB, JARID2, SNHG1, ABHD6, FRS2, SPMIP2, ZFPM2-AS1, ACP4, CFL2, MYLK4, SLC3A2, TFAP2D,
PLCD3, MT-RNR2, MIR1269B, LINC00626, MT-TV, TPI1, MIR6797, MIR5702, C2CD3, PRKAR2B, RN7SL744P, SLC48A1, LINC02289, SLC11A1, PPME1, PDIA5, TAB2, RN7SKP17, RN7SL108P, MIR4463, GDNF-AS1, RNU7-107P, AOX1, RNU1-15P, LINC02282,
TRAPPC3L, RPPH1-3P, RNU6-226P, POU4F1, SNORD111, TBCA, HBM, RNU6-1198P, TXNDC11, DPP8, ACBD4, SLCO4A1-AS1, ACKR2, SNX27, FHL1, EDEM3, MIR4783, PDIK1L, BTD, FHL3, RINL, ARMC3, HIGD1A, MT-RNR1, HSPE1-MOB4,
RNU6-444P, RNA5SP214, OVCH2, MT-TF, KHDC4, PLCB2, LINC01925, PSMC5, MIR563, C1QTNF4, CCBE1, MIR1298, TM7SF2, MIR548T, PLCXD2-AS1, CABIN1, WDR62, EPAS1, MIR6825, APOA1, WLS

Transcription factor: KLF3 (KLF transcription factor 3)
